Organism: Homo sapiens
Source: miEAA, NPInter precursor

microRNAs (2):
- hsa-mir-148b
- hsa-mir-148a

microRNA set: CARHSP1
